GO term: spinal cord oligodendrocyte cell differentiation
Species: Danio rerio
Database: Gene Ontology annotations
Description: The process in which neuroepithelial cells in the neural tube acquire specialized structural and/or functional features of oligodendrocytes. Oligodendrocytes are non-neuronal cells. The primary function of oligodendrocytes is the myelination of nerve axons in the central nervous system. Differentiation includes the processes involved in commitment of a cell to a specific fate.
Identifier: GO:0021529
Parent terms: is a cell differentiation in spinal cord; is a oligodendrocyte differentiation
Child terms with annotated genes: spinal cord oligodendrocyte cell fate specification (1)
Aspect: biological process
Evidence codes: IMP mutant phenotype

Genes annotated directly (5):
- cdc73 (cell division cycle 73, Paf1/RNA polymerase II complex component, homolog (S. cerevisiae)): acts upstream of or within, IMP PMID:22699901
- leo1 (LEO1 component of Paf1/RNA polymerase II complex): acts upstream of or within, IMP PMID:22699901
- nkx2.2a (NK2 homeobox 2a): acts upstream of or within, IMP PMID:19737431
- slc16a2 (solute carrier family 16 member 2): acts upstream of or within, IMP PMID:27664134
- ypel3 (yippee-like 3): acts upstream of or within, IMP PMID:32544203
